# MYBPC1-related autosomal recessive non-lethal arthrogryposis multiplex congenita syndrome

Organism: Homo sapiens
Source: Orphanet rare diseases and associated genes

A rare arthrogryposis syndrome characterized by arthrogryposis multiplex congenita with contractures involving multiple joints of the upper and lower limbs, camptodactyly of fingers and toes, skeletal abnormalities such as scoliosis and pectus excavatum, as well as variable speech and motor delay and hypotonia. Facial dysmorphism includes long eyelashes, periorbital fullness, ptosis, epicanthal folds, high arched/cleft palate, and micrognathia.

Associated genes (1):
- MYBPC1 (myosin binding protein C1): disease-causing germline mutation(s), PMID:26661508

Identifier: ORPHA:498693
Parent terms: is a Arthrogryposis multiplex congenita
